# HP_ABNORMAL_NEURON_MORPHOLOGY

Organism: Homo sapiens
Source: MSigDB 2026.2.Hs, Human Phenotype Ontology

Abnormal neuron morphology. A structural anomaly of a neuron. Neurons are electrically excitable cells that transmit signals throughout the body. Neurons employ both electrical and chemical components in the transmission of information. Neurons are connected to other neurons at synapses and connected to effector organs or cells at neuroeffector junctions. [HPO_CONTRIBUTOR:KI_phemming, PMID:28723006]

Members (90):
- MATR3 (matrin 3)
- EXOSC3 (exosome component 3)
- SERPINI1 (serpin family I member 1)
- CPLANE1 (ciliogenesis and planar polarity effector complex subunit 1)
- ANXA11 (annexin A11)
- ATXN2 (ataxin 2)
- PLEKHG5 (pleckstrin homology and RhoGEF domain containing G5)
- LRP12 (LDL receptor related protein 12)
- VPS13D (vacuolar protein sorting 13 homolog D)
- ATP13A2 (ATPase cation transporting 13A2)
- PRPH (peripherin)
- TMEM106B (transmembrane protein 106B)
- TUBA4A (tubulin alpha 4a)
- PFN1 (profilin 1)
- IGHMBP2 (immunoglobulin mu DNA binding protein 2)
- PRKAR1B (protein kinase cAMP-dependent type I regulatory subunit beta)
- TAF15 (TATA-box binding protein associated factor 15)
- TRMT2B (tRNA methyltransferase 2B)
- TIA1 (TIA1 cytotoxic granule associated RNA binding protein)
- AGTPBP1 (ATP/GTP binding carboxypeptidase 1)
- SPG11 (SPG11 vesicle trafficking associated, spatacsin)
- UBA1 (ubiquitin like modifier activating enzyme 1)
- WSB2 (WD repeat and SOCS box containing 2)
- VCP (valosin containing protein)
- MAPT (microtubule associated protein tau)
- TARDBP (TAR DNA binding protein)
- PSEN1 (presenilin 1)
- MTOR (mechanistic target of rapamycin kinase)
- C19orf12 (chromosome 19 open reading frame 12)
- CHMP2B (charged multivesicular body protein 2B)
- KIF5A (kinesin family member 5A)
- TBK1 (TANK binding kinase 1)
- GLE1 (GLE1 RNA export mediator)
- AKT3 (AKT serine/threonine kinase 3)
- CEP55 (centrosomal protein 55)
- GRN (granulin precursor)
- TREM2 (triggering receptor expressed on myeloid cells 2)
- GLT8D1 (glycosyltransferase 8 domain containing 1)
- VAPB (VAMP associated protein B and C)
- FUS (FUS DNA/RNA binding protein)
- CFAP410 (cilia and flagella associated protein 410)
- SETX (senataxin)
- ATXN3 (ataxin 3)
- CCNF (cyclin F)
- GNE (glucosamine (UDP-N-acetyl)-2-epimerase/N-acetylmannosamine kinase)
- CHCHD10 (coiled-coil-helix-coiled-coil-helix domain containing 10)
- C9orf72 (C9orf72-SMCR8 complex subunit)
- ERLIN1 (ER lipid raft associated 1)
- UBQLN2 (ubiquilin 2)
- SMN1 (survival of motor neuron 1, telomeric)
- TYROBP (transmembrane immune signaling adaptor TYROBP)
- SORD (sorbitol dehydrogenase)
- SOD1 (superoxide dismutase 1)
- ERLIN2 (ER lipid raft associated 2)
- FIG4 (FIG4 phosphoinositide 5-phosphatase)
- HNRNPA1 (heterogeneous nuclear ribonucleoprotein A1)
- NEFH (neurofilament heavy chain)
- NEK1 (NIMA related kinase 1)
- ASAH1 (N-acylsphingosine amidohydrolase 1)
- CNTNAP2 (contactin associated protein 2)
- SPTLC1 (serine palmitoyltransferase long chain base subunit 1)
- RBM28 (RNA binding motif protein 28)
- SYNE1 (spectrin repeat containing nuclear envelope protein 1)
- DAO (D-amino acid oxidase)
- EXOSC9 (exosome component 9)
- ALS2 (alsin Rho guanine nucleotide exchange factor ALS2)
- UNC13A (unc-13 homolog A)
- TFG (trafficking from ER to golgi regulator)
- HNRNPA2B1 (heterogeneous nuclear ribonucleoprotein A2/B1)
- DCTN1 (dynactin subunit 1)
- SQSTM1 (sequestosome 1)
- SLC25A46 (solute carrier family 25 member 46)
- SPG7 (SPG7 matrix AAA peptidase subunit, paraplegin)
- CYLD (CYLD lysine 63 deubiquitinase)
- VRK1 (VRK serine/threonine kinase 1)
- OPTN (optineurin)
- PIK3CA (phosphatidylinositol-4,5-bisphosphate 3-kinase catalytic subunit alpha)
- SMN2 (survival of motor neuron 2, centromeric)
- ERBB4 (erb-b2 receptor tyrosine kinase 4)
- SPTLC2 (serine palmitoyltransferase long chain base subunit 2)
- VPS41 (VPS41 subunit of HOPS complex)
- SIGMAR1 (sigma receptor chaperone 1)
- ZNF335 (zinc finger protein 335)
- EXOSC8 (exosome component 8)
- TRPM7 (transient receptor potential cation channel subfamily M member 7)
- ANG (angiogenin)
- GBE1 (1,4-alpha-glucan branching enzyme 1)
- CEP126 (centrosomal protein 126)
- PNPLA6 (patatin like domain 6, lysophospholipase)
- ALDH18A1 (aldehyde dehydrogenase 18 family member A1)

Exact source: HP:0012757
